# resistance to chemicals: decreased (zinc oxide nanoparticle)

Organism: Saccharomyces cerevisiae S288C
Source: Saccharomyces Genome Database phenotype annotations

Genes whose perturbation gives this phenotype (1):
- YAP1 (DNA-binding transcription factor YAP1): null, systematic mutation set PMID:27094203

Parent terms: is a resistance to chemicals: decreased
